Organism: Drosophila melanogaster
Source: FlyBase gene groups

Metallo-type deneddylases (M-DNED) (1):
- CSN5 (COP9 signalosome subunit 5)

Jamm deubiquitinases (JAMM-DUB) (6):
CG2224, CG4751, eIF3f1, eIF3f2, eIF3h, Rpn11

Gene group: Ubiquitin-like protein metallopeptidases (MULP)
Identifier: FBgg0001430
Parent terms: subgroup of Metallopeptidases (MPEPT)
Child terms with annotated genes: Metallo-type deneddylases (M-DNED) (1); Jamm deubiquitinases (JAMM-DUB) (6)
